GO term: sulfurtransferase activity
Species: Xenopus tropicalis
Database: Gene Ontology annotations
Description: Catalysis of the transfer of sulfur atoms from one compound (donor) to another (acceptor).
Identifier: GO:0016783
Synonyms: sulphurtransferase activity
Parent terms: is a transferase activity, transferring sulphur-containing groups
Child terms with annotated genes: thiosulfate-cyanide sulfurtransferase activity (3); molybdenum cofactor sulfurtransferase activity (1); 3-mercaptopyruvate sulfurtransferase activity (1); lipoate synthase activity (1); molybdopterin synthase activity (2); cysteine desulfurase activity (1); thiosulfate-thiol sulfurtransferase activity (1); molybdopterin-synthase sulfurtransferase activity (1); tRNA-5-taurinomethyluridine 2-sulfurtransferase activity (1)
Aspect: molecular function
Evidence codes: IBA biological aspect of ancestor; IEA electronic annotation

Genes annotated directly (3):
- ctu2 (cytosolic thiouridylase subunit 2): enables, IBA
- tst (thiosulfate sulfurtransferase): enables, IEA; IBA
- XB996291 (gastrula zinc finger protein XlCGF57.1-like): enables, IBA

Genes annotated directly: enables, IEA (5):
lias, LOC100492858, mocs3, mpst, trmu

Further genes annotated to more specific terms (5):
nfs1 tstd1 mocs2 mocos LOC105945135
